Organism: Xenopus tropicalis
Source: Xenbase phenotype annotations

Genes whose perturbation gives this phenotype (39):
- acbd6 (acyl-CoA binding domain containing 6): CRISPR PMID:37951597
- angptl4 (angiopoietin like 4): morpholino injection PMID:29017031
- arid4a (AT-rich interaction domain 4A): morpholino injection PMID:17112317
- ccz1b (CCZ1 homolog B, vacuolar protein trafficking and biogenesis associated): morpholino injection PMID:17112317
- chn2 (chimerin 2): morpholino injection PMID:17112317
- clk1 (CDC like kinase 1): morpholino injection PMID:34146908
- clk2 (CDC like kinase 2): morpholino injection PMID:34146908
- clk3 (CDC like kinase 3): morpholino injection PMID:34146908
- ctnnbl1 (catenin beta like 1): morpholino injection PMID:14745953
- ctnnd1 (catenin delta 1): CRISPR PMID:32196547
- dync1i2 (dynein, cytoplasmic 1, intermediate chain 2): morpholino injection PMID:17112317
- dync2h1 (dynein, cytoplasmic 2, heavy chain 1): morpholino injection PMID:17112317
- dynlt1 (dynein light chain Tctex-type 1): morpholino injection PMID:17112317
- fgfr3 (fibroblast growth factor receptor 3 (achondroplasia, thanatophoric dwarfism)): morpholino injection PMID:17112317
- fgfr4 (fibroblast growth factor receptor 4): morpholino injection PMID:17112317
- fzd8 (frizzled class receptor 8): morpholino injection PMID:17112317
- hesx1 (HESX homeobox 1): morpholino injection PMID:17112317
- hmgb3 (high mobility group box 3): morpholino injection PMID:14745953
- id3 (inhibitor of DNA binding 3, HLH protein): morpholino injection PMID:14745953
- magoh (mago homolog, exon junction complex subunit): morpholino injection PMID:14745953
- nipbl (NIPBL, cohesin loading factor): morpholino injection PMID:17112317
- pard6b (par-6 family cell polarity regulator beta): morpholino injection PMID:17112317
- pinx1 (PIN2 (TERF1) interacting telomerase inhibitor 1): morpholino injection PMID:17112317
- pqbp1 (polyglutamine binding protein 1): morpholino injection PMID:25209246
- ptprk (protein tyrosine phosphatase receptor type K): morpholino injection PMID:31934854; CRISPR PMID:31934854
- rad51 (RAD51 recombinase): morpholino injection PMID:17112317
- rb1 (retinoblastoma 1): morpholino injection PMID:17112317
- shox2 (SHOX homeobox 2): mRNA injection PMID:20858598
- skida1 (SKI/DACH domain containing 1): morpholino injection PMID:17112317
- slc35d1 (solute carrier family 35 member D1): morpholino injection PMID:26100918
- tbx3 (T-box 3): morpholino injection PMID:17112317
- tmem70 (transmembrane protein 70): morpholino injection PMID:17112317
- trabd2a (TraB domain containing 2A): morpholino injection PMID:22726442
- ywhab (tyrosine 3-monooxygenase/tryptophan 5-monooxygenase activation protein beta): morpholino injection PMID:17112317
- ywhae (tyrosine 3-monooxygenase/tryptophan 5-monooxygenase activation protein epsilon): morpholino injection PMID:17112317
- ywhah (tyrosine 3-monooxygenase/tryptophan 5-monooxygenase activation protein eta): morpholino injection PMID:17112317
- zfp160 (zinc finger protein 160): morpholino injection PMID:17112317
- znf674 (zinc finger protein 674): morpholino injection PMID:17112317
- znrf3 (zinc and ring finger 3): morpholino injection PMID:31934854

Phenotype: decreased size of the head
An abnormal reduction in the size of the head.
Identifier: XPO:0103342
Synonyms: abnormally small head
